Curated Gene Ontology annotations of one organism
Evidence codes: ISS sequence or structural similarity

mitochondrial electron transport, NADH to ubiquinone (biological process, GO:0006120)
- MT-ND3 (NADH-ubiquinone oxidoreductase chain 3): involved in, ISS

mitochondrial inner membrane (cellular component, GO:0005743)
- MT-ND3: located in, ISS

NADH dehydrogenase (ubiquinone) activity (molecular function, GO:0008137)
- MT-ND3: enables, ISS

Organism: Isthmomys pirrensis
